Organism: Homo sapiens
Source: Enrichr library Rare Diseases AutoRIF Gene Lists
Set type: genes associated with a disease
Resource: https://amp.pharm.mssm.edu/geneshot/

Genes (15):
BCL6, CD14, CD33, CD34, CD4, CHL1, CLDN1, CLDN16, EHMT1, EPHB3, GALT, INS, MNX1, PTER, TBL1XR1

Gene list: Chromosome 3 trisomy 3q
